positive regulation of granzyme B production
Homo sapiens, Gene Ontology annotations

Any process that activates or increases the frequency, rate, or extent of production of granzyme B.

Identifier: GO:0071663
Parent terms: is a positive regulation of production of molecular mediator of immune response; is a regulation of granzyme B production
Regulates: positively regulates granzyme B production
Aspect: biological process
Evidence codes: IDA direct assay

Genes annotated directly (2):
- CD244 (CD244 molecule): involved in, IDA PMID:11714776
- XCL1 (X-C motif chemokine ligand 1): involved in, IDA PMID:18832695
